Organism: Homo sapiens
Source: Harmonizome dataset HMDB Metabolites of Enzymes
Set type: metabolite
Association: protein-metabolite associations by manual literature curation
Measurement: association by literature curation

Genes (77):
ABCB4, APOA5, ARFGAP1, ATP10A, ATP10B, ATP10D, ATP11A, ATP11B, ATP11C, ATP8A1, ATP8A2, ATP8B1, ATP8B2, ATP8B3, ATP8B4, ATP9A, BDH1, CEPT1, CHKA, CHPT1, CLC, LCAT, LPCAT1, LPCAT2, LPCAT3,
LRAT, LYPLA1, LYPLA2, MOGAT2, PCTP, PCYT1A, PCYT1B, PEBP1, PEBP4, PEMT, PITPNA, PITPNB, PITPNM1, PITPNM2, PITPNM3, PLA2G10, PLA2G12A, PLA2G12B, PLA2G15, PLA2G1B, PLA2G2A, PLA2G2C, PLA2G2D, PLA2G2E, PLA2G2F,
PLA2G3, PLA2G4A, PLA2G4B, PLA2G4C, PLA2G4D, PLA2G4E, PLA2G4F, PLA2G5, PLA2G6, PLB1, PLCD3, PLD1, PLD2, PLD3, PLD4, PLD6, PLSCR1, PLSCR2, PLSCR3, PLSCR4, PLSCR5, PLTP, PNPLA6, PTDSS1, SCGB1A1,
SGMS1, SGMS2

Set: PC(20:3(5Z,8Z,11Z)/15:0)
Link: http://www.hmdb.ca/metabolites/HMDB08363
